# RNA endonuclease activity

Organism: Danio rerio
Source: Gene Ontology annotations
Aspect: molecular function
Evidence codes: IBA biological aspect of ancestor; IEA electronic annotation; ISS sequence or structural similarity

Catalysis of the cleavage of ester linkages within ribonucleic acid by creating internal breaks.

Genes annotated directly (7):
- endou (endonuclease, poly(U) specific): enables, IEA; ISS; IBA
- endou2 (endonuclease, polyU-specific 2): enables, IEA; ISS; IBA
- ern1 (endoplasmic reticulum to nucleus signaling 1): enables, IEA
- ern2 (endoplasmic reticulum to nucleus signaling 2): enables, IEA
- nob1 (NIN1 (RPN12) binding protein 1 homolog): enables, IEA; IBA
- rnaseka (ribonuclease, RNase K a): enables, IEA; ISS
- rnasekb (ribonuclease, RNase K b): enables, IEA; ISS

Genes annotated directly: enables, IBA (8):
- ago2 (argonaute RISC catalytic component 2)
- ago3a (argonaute RISC catalytic component 3a)
- las1l (LAS1 like ribosome biogenesis factor)
- rnaset2 (ribonuclease T2)
- snd1 (staphylococcal nuclease and tudor domain containing 1)
- swt1 (SWT1 RNA endoribonuclease homolog)
- zc3h12aa (zinc finger CCCH-type containing 12Aa)
- zc3h12ab (zinc finger CCCH-type containing 12Ab)

Genes annotated directly: enables, ISS; IBA (5):
ago3b, ints11, lactb2, piwil1, piwil2

Further genes annotated to more specific terms (20):
cuzd1.1, dbr1, dicer1, elac1, elac2, fen1, gng2, hspa12b, im:7147916, mrpl44, pld6, pop5, prorp, rnaseh1, rnaset2l, rpp38, si:dkey-150i13.2, thy1, tsen34, zgc:110269

Identifier: GO:0004521
Synonyms: endoribonuclease activity
Parent terms: is a endonuclease activity; is a RNA nuclease activity
Child terms with annotated genes: tRNA-intron lyase activity (1); RNA endonuclease activity producing 5'-phosphomonoesters, hydrolytic mechanism (20); ribonuclease T2 activity (2)
